SP140 (SP140 nuclear body protein)
Homo sapiens, ChEA3 tissue library, lung

Content: genes co-expressed with the factor in samples of this tissue

Co-expressed genes (300):
TRAF3IP3, CD96, PTPN22, CLEC2D, PTPN7, PTPRC, TRBC2, CD2, PSTPIP1, IKZF3, SKAP1, LCK, APBB1IP, GPR171, STAT4, SH2D1A, IKZF1, MAP4K1, CORO1A, TRAT1, RASAL3, TBC1D10C, STK17B, SEPTIN1, GPR174,
TRAC, ARHGAP15, CD3E, CD48, RAC2, ANKRD44, SASH3, PTPRCAP, RP11-75L1.2, ARHGAP9, PYHIN1, CXCR6, AC013264.1, SLA, APOBEC3G, ACAP1, THEMIS, SIT1, KLRK1, SCML4, ITGA4, DEF6, CD8B, CD8A, JAK3,
SNX20, APOBEC3H, P2RY10, STK4, PARP8, PRKCQ, INPP5D, EVI2A, ZNF831, PDCD1, ARAP2, GVINP1, TRBC1, KLRC4-KLRK1, TOMM20P2, CBLB, CD3D, PVRIG, ZAP70, DENND2D, RCSD1, UBASH3A, GIMAP4, IFITM1, RHOH,
LSP1, RESF1, CYFIP2, FCMR, BCL11B, GZMA, GIMAP7, TIGIT, GBP5, ITGB7, LIME1, SAMD3, CCL4, ABCD2, CAMK4, CD3G, HERPUD2, HCST, ARHGAP25, EMB, ABI3, AOAH, GZMH, GNG2, GAB3,
ARRDC5, CD27, JAKMIP1, SELPLG, IL16, LEPROTL1, GZMM, IFNG, LCP1, SIRPG, SLAMF7, NKG7, FASLG, HCLS1, CCR5, CD69, CXCR3, IL21R, TRGC2, LIMD2, ITM2A, CD200R1, CD53, ADGRG5, KLRC4,
DENND1C, RGS1, ITGAE, NLRC3, CD37, SH2D2A, CXCR4, NFATC2, CD5, CD84, GZMK, ARHGEF3, IPCEF1, PIK3IP1, RASGRP1, TNFSF8, LY9, ITGAL, FGD3, ARHGAP30, ICAM3, LAG3, TAP1, GIMAP1-GIMAP5, TTC24,
GZMB, ARPC2, NLRC5, PPP2R5C, RP11-705C15.2, PRKCH, NELL2, ITK, CRLF3, PRDM1, CEP85L, EVI2B, ARHGAP45, CRTAM, OXNAD1, IL10RA, APOBEC3C, TAGAP, FYN, PPM1M, PRKACB, IL2RG, EOMES, FYB1, IL27RA,
ZNF683, CDC42SE2, IL32, LAX1, TRGV2, FCRL3, TMC8, IGHV1OR15-1, RP11-294C11.4, ARHGDIB, TRAV12-2, SP100, FCRL6, LTB, FTH1P22, PTPN4, TRBV7-9, CCL4L2, LCP2, MCOLN2, TANK, GIMAP2, CYTH4, SARAF, CTSW,
GNGT2, KLRG1, LPXN, PSMB10, MYO1G, GPR65, CYTIP, ICOS, TOX, PIK3CG, RASA2, IL2RB, SP110, RP11-693N9.2, DOCK10, CD247, TRAV9-2, RP4-583P15.14, GPR68, BTG1, TRAV14DV4, RGS14, CD52, DOCK8, ELF1,
RASSF1, ASB2, TRAV19, ZFYVE28, CD6, RAPGEF6, RNF166, KCNA3, RASSF5, GPR25, RP11-23J18.1, SP4, AL078584.1, DOCK2, APOBEC3D, TMEM229B, BTN3A1, TRAV17, KMT2E, ARHGEF6, PTK2B, GIMAP1, ZNF80, TRIM21, AGAP2,
PPP2R2B, IGFLR1, PATL2, RP11-217O12.1, RORA, CCL5, PTGER4, IL9R, GPR18, ATF7IP, SLFN12L, PEBP1P3, MATK, SLAMF1, TRAV8-3, PPP3CC, ZNF800, CLECL1, MCUB, CDC14A, PRF1, KLHL28, SNAI3, TRGV10, TRAV12-1,
TRBV20-1, TAPBP, NCR3, GIMAP5, TRAV13-1, TRAV26-1, GMFG, SAMSN1, JAML, MBP, ANTXRLP1, S1PR4, DUSP2, LAT, CST7, TRAV4, TBX21, TRAF5, SOCS1, MGAT4A, TRBV13, CD244, KLF12, TRAV3, STK10
